# Elevated expression in Uterine cancer (cell line group)

Organism: Homo sapiens
Source: Human Protein Atlas

Genes (90):
- AIPL1 (AIP like 1 HSP90 co-chaperone): (cancer enhanced, 6.6 nTPM)
- AMTN (amelotin): (cancer enhanced, 15.5 nTPM)
- ANKRD2 (ankyrin repeat domain 2): (cancer enhanced, 16.6 nTPM)
- ANKRD34B (ankyrin repeat domain 34B): (group enriched, 5.7 nTPM)
- C1QL3 (complement C1q like 3): (cancer enhanced, 5.3 nTPM)
- CABP5 (calcium binding protein 5): (cancer enhanced, 1.4 nTPM)
- CALCR (calcitonin receptor): (cancer enhanced, 2.9 nTPM)
- CDH16 (cadherin 16): (cancer enhanced, 9.2 nTPM)
- CDH6 (cadherin 6): (cancer enhanced, 44.9 nTPM)
- CH25H (cholesterol 25-hydroxylase): (group enriched, 4.0 nTPM)
- CILP (cartilage intermediate layer protein): (group enriched, 3.7 nTPM)
- CLDN16 (claudin 16): (group enriched, 175.0 nTPM)
- COL26A1 (collagen type XXVI alpha 1 chain): (cancer enhanced, 24.1 nTPM)
- CORIN (corin, serine peptidase): (cancer enhanced, 1.1 nTPM)
- CPA1 (carboxypeptidase A1): (cancer enhanced, 1.1 nTPM)
- CPLX3 (complexin 3): (cancer enhanced, 30.9 nTPM)
- CPNE6 (copine 6): (cancer enriched, 5.7 nTPM)
- CRX (cone-rod homeobox): (cancer enhanced, 1.4 nTPM)
- CSH1 (chorionic somatomammotropin hormone 1): (group enriched, 8.3 nTPM)
- CSH2 (chorionic somatomammotropin hormone 2): (group enriched, 8.9 nTPM)
- DCAF12L1 (DDB1 and CUL4 associated factor 12 like 1): (group enriched, 3.0 nTPM)
- DEFB4A (defensin beta 4A): (group enriched, 8.1 nTPM)
- DSCAML1 (DS cell adhesion molecule like 1): (cancer enhanced, 5.2 nTPM)
- EDN2 (endothelin 2): (cancer enhanced, 24.8 nTPM)
- EDN3 (endothelin 3): (cancer enhanced, 25.7 nTPM)
- EMX2 (empty spiracles homeobox 2): (group enriched, 12.8 nTPM)
- EPHA8 (EPH receptor A8): (cancer enhanced, 4.0 nTPM)
- ERFE (erythroferrone): (cancer enhanced, 25.9 nTPM)
- FAM107A (family with sequence similarity 107 member A): (cancer enhanced, 14.5 nTPM)
- FGF18 (fibroblast growth factor 18): (group enriched, 29.3 nTPM)
- FLG (filaggrin): (group enriched, 37.8 nTPM)
- FXYD2 (FXYD domain containing ion transport regulator 2): (cancer enhanced, 89.5 nTPM)
- HAPLN3 (hyaluronan and proteoglycan link protein 3): (cancer enhanced, 52.1 nTPM)
- HTN3 (histatin 3): (cancer enhanced, 3.8 nTPM)
- IMPG2 (interphotoreceptor matrix proteoglycan 2): (group enriched, 3.4 nTPM)
- KLHL14 (kelch like family member 14): (cancer enhanced, 6.6 nTPM)
- LAMB4 (laminin subunit beta 4): (group enriched, 2.8 nTPM)
- LEFTY1 (left-right determination factor 1): (group enriched, 4.4 nTPM)
- LGALS14 (galectin 14): (cancer enhanced, 5.4 nTPM)
- LIMS3 (LIM zinc finger domain containing 3): (cancer enhanced, 3.1 nTPM)
- MAEL (maelstrom spermatogenic transposon silencer): (group enriched, 7.2 nTPM)
- MAL (mal, T cell differentiation protein (MAL blood group)): (cancer enhanced, 46.9 nTPM)
- MEOX1 (mesenchyme homeobox 1): (group enriched, 11.1 nTPM)
- MEST (mesoderm specific transcript): (cancer enhanced, 608.1 nTPM)
- MMP7 (matrix metallopeptidase 7): (cancer enhanced, 461.4 nTPM)
- MT1F (metallothionein 1F): (cancer enhanced, 93.0 nTPM)
- NEURL3 (neuralized E3 ubiquitin protein ligase 3): (cancer enhanced, 8.6 nTPM)
- NEUROD4 (neuronal differentiation 4): (group enriched, 1.1 nTPM)
- NKAIN4 (sodium/potassium transporting ATPase interacting 4): (cancer enhanced, 16.5 nTPM)
- NOS2 (nitric oxide synthase 2): (cancer enhanced, 2.6 nTPM)
- NRL (neural retina leucine zipper): (cancer enriched, 10.1 nTPM)
- NYX (nyctalopin): (cancer enhanced, 1.2 nTPM)
- OTX2 (orthodenticle homeobox 2): (cancer enhanced, 29.3 nTPM)
- PAX2 (paired box 2): (group enriched, 8.5 nTPM)
- PAX8 (paired box 8): (group enriched, 158.2 nTPM)
- PDC (phosducin): (cancer enriched, 7.4 nTPM)
- PKD2L1 (polycystin 2 like 1, transient receptor potential cation channel): (cancer enhanced, 1.0 nTPM)
- POU3F3 (POU class 3 homeobox 3): (cancer enhanced, 8.5 nTPM)
- PPEF1 (protein phosphatase with EF-hand domain 1): (group enriched, 1.6 nTPM)
- PREX2 (phosphatidylinositol-3,4,5-trisphosphate dependent Rac exchange factor 2): (group enriched, 4.6 nTPM)
- PROM1 (prominin 1): (cancer enhanced, 32.2 nTPM)
- RAPGEF3 (Rap guanine nucleotide exchange factor 3): (cancer enhanced, 44.3 nTPM)
- RAX2 (retina and anterior neural fold homeobox 2): (cancer enriched, 1.9 nTPM)
- RBP2 (retinol binding protein 2): (group enriched, 5.4 nTPM)
- RD3 (RD3 regulator of GUCY2D): (cancer enhanced, 2.1 nTPM)
- RS1 (retinoschisin 1): (cancer enhanced, 2.5 nTPM)
- RXFP1 (relaxin family peptide receptor 1): (group enriched, 13.5 nTPM)
- SIX6 (SIX homeobox 6): (cancer enhanced, 1.2 nTPM)
- SLC12A3 (solute carrier family 12 member 3): (cancer enhanced, 6.7 nTPM)
- SLC14A2 (solute carrier family 14 member 2): (cancer enhanced, 3.6 nTPM)
- SLC34A2 (solute carrier family 34 member 2): (cancer enhanced, 52.8 nTPM)
- SLC6A12 (solute carrier family 6 member 12): (group enriched, 4.3 nTPM)
- SLC6A5 (solute carrier family 6 member 5): (cancer enhanced, 1.9 nTPM)
- SOX17 (SRY-box transcription factor 17): (group enriched, 37.0 nTPM)
- SP7 (Sp7 transcription factor): (cancer enhanced, 1.0 nTPM)
- SP8 (Sp8 transcription factor): (cancer enhanced, 6.2 nTPM)
- SPAG11A (sperm associated antigen 11A): (cancer enriched, 6.4 nTPM)
- SPAG11B (sperm associated antigen 11B): (cancer enriched, 6.9 nTPM)
- SPOCK2 (SPARC (osteonectin), cwcv and kazal like domains proteoglycan 2): (cancer enhanced, 69.7 nTPM)
- SPON1 (spondin 1): (group enriched, 91.3 nTPM)
- TEX14 (testis expressed 14, intercellular bridge forming factor): (cancer enhanced, 2.1 nTPM)
- TLL2 (tolloid like 2): (cancer enhanced, 4.0 nTPM)
- TMEM252 (transmembrane protein 252): (group enriched, 2.3 nTPM)
- TNMD (tenomodulin): (group enriched, 1.3 nTPM)
- TPRX1 (tetrapeptide repeat homeobox 1): (cancer enriched, 1.1 nTPM)
- TRAV30 (T cell receptor alpha variable 30): (cancer enhanced, 4.8 nTPM)
- UCP1 (uncoupling protein 1): (cancer enriched, 1.1 nTPM)
- UGT2B7 (UDP glucuronosyltransferase family 2 member B7): (cancer enhanced, 39.8 nTPM)
- WIF1 (Wnt inhibitory factor 1): (group enriched, 22.3 nTPM)
- WNT7A (Wnt family member 7A): (cancer enhanced, 24.6 nTPM)
